Set: SCH772984
Species: Homo sapiens
Database: KEA3, KinomeScan library
Content: kinases bound by a drug in KINOMEscan assays

Kinases bound (52):
- AAK1 (AP2 associated kinase 1)
- ANKK1 (ankyrin repeat and kinase domain containing 1)
- AURKB (aurora kinase B)
- AURKC (aurora kinase C)
- BMP2K (BMP2 inducible kinase)
- CLK1 (CDC like kinase 1)
- CLK2 (CDC like kinase 2)
- CLK4 (CDC like kinase 4)
- CSNK2A1 (casein kinase 2 alpha 1)
- CSNK2A2 (casein kinase 2 alpha 2)
- DYRK2 (dual specificity tyrosine phosphorylation regulated kinase 2)
- EIF2AK2 (eukaryotic translation initiation factor 2 alpha kinase 2)
- FLT3 (fms related receptor tyrosine kinase 3)
- GAK (cyclin G associated kinase)
- GRK4 (G protein-coupled receptor kinase 4)
- HASP
- JAK2 (Janus kinase 2)
- JAK3 (Janus kinase 3)
- LATS2 (large tumor suppressor kinase 2)
- LRRK2 (leucine rich repeat kinase 2)
- M4K3
- MAP3K15 (mitogen-activated protein kinase kinase kinase 15)
- MAP3K19 (mitogen-activated protein kinase kinase kinase 19)
- MAP3K20 (mitogen-activated protein kinase kinase kinase 20)
- MAP3K7 (mitogen-activated protein kinase kinase kinase 7)
- MAPK10 (mitogen-activated protein kinase 10)
- MAPK8 (mitogen-activated protein kinase 8)
- MELK (maternal embryonic leucine zipper kinase)
- MERTK (MER proto-oncogene, tyrosine kinase)
- MINK1 (misshapen like kinase 1)
- MK01
- MK03
- MK09
- MP2K3
- MP2K4
- MP2K5
- MP2K6
- MYLK4 (myosin light chain kinase family member 4)
- PFCDPK1
- PIP4K2B (phosphatidylinositol-5-phosphate 4-kinase type 2 beta)
- PIP5K1A (phosphatidylinositol-4-phosphate 5-kinase type 1 alpha)
- RIOK1 (RIO kinase 1)
- RIOK2 (RIO kinase 2)
- RIOK3 (RIO kinase 3)
- ROCK1 (Rho associated coiled-coil containing protein kinase 1)
- RPS6KA4 (ribosomal protein S6 kinase A4)
- RPS6KB1 (ribosomal protein S6 kinase B1)
- SRPK3 (SRSF protein kinase 3)
- STK17A (serine/threonine kinase 17a)
- STK17B (serine/threonine kinase 17b)
- TNIK (TRAF2 and NCK interacting kinase)
- TTK (TTK protein kinase)
